GO term: annulate lamellae
Species: Canis lupus familiaris
Database: Gene Ontology annotations
Description: Stacks of endoplasmic reticulum (ER) membranes containing a high density of nuclear pores, thought to form from excess nuclear membrane components, that have been described in a number of different cells. Annulate lamellar membranes are continuous with and embedded within the ER.
Identifier: GO:0005642
Parent terms: is a membrane; part of nuclear outer membrane-endoplasmic reticulum membrane network
Aspect: cellular component
Evidence codes: IEA electronic annotation

Genes annotated directly (2):
- TNPO3 (transportin 3): located in, IEA
- XPO1 (exportin 1): located in, IEA
